microRNA set: RP11-67A1.2
Species: Homo sapiens
Database: miEAA, NPInter mature

microRNAs (65):
- hsa-miR-342-3p
- hsa-miR-4306
- hsa-miR-103a-2-5p
- hsa-miR-6835-3p
- hsa-miR-455-3p
- hsa-miR-218-1-3p
- hsa-miR-6088
- hsa-miR-10a-3p
- hsa-miR-489-3p
- hsa-miR-299-3p
- hsa-miR-542-3p
- hsa-miR-200b-5p
- hsa-miR-526b-3p
- hsa-miR-29b-2-5p
- hsa-miR-330-3p
- hsa-miR-519d-3p
- hsa-miR-429
- hsa-miR-185-3p
- hsa-miR-4735-5p
- hsa-miR-143-3p
- hsa-miR-670-5p
- hsa-miR-29a-5p
- hsa-miR-106b-3p
- hsa-miR-186-3p
- hsa-miR-133b
- hsa-miR-4644
- hsa-miR-379-3p
- hsa-miR-423-5p
- hsa-miR-340-5p
- hsa-miR-449a
- hsa-miR-493-5p
- hsa-miR-3184-3p
- hsa-miR-487a-3p
- hsa-miR-410-3p
- hsa-miR-216a-3p
- hsa-miR-6884-5p
- hsa-miR-18b-5p
- hsa-miR-382-5p
- hsa-miR-34c-5p
- hsa-miR-4458
- hsa-miR-135b-5p
- hsa-miR-196b-3p
- hsa-miR-449b-3p
- hsa-miR-106a-3p
- hsa-miR-506-3p
- hsa-miR-28-3p
- hsa-miR-154-3p
- hsa-miR-200c-3p
- hsa-miR-7-2-3p
- hsa-miR-377-3p
- hsa-miR-4770
- hsa-miR-320b
- hsa-miR-18a-3p
- hsa-miR-877-3p
- hsa-miR-3681-3p
- hsa-miR-335-3p
- hsa-miR-4262
- hsa-miR-10b-3p
- hsa-miR-93-3p
- hsa-miR-140-3p
- hsa-miR-425-5p
- hsa-miR-370-3p
- hsa-miR-20b-3p
- hsa-miR-4500
- hsa-miR-34a-3p
